microfibril assembly
Rattus norvegicus, Gene Ontology annotations

The aggregation, arrangement and bonding together of microfibril.

Identifier: GO:0160054
Parent terms: is a cellular component assembly; is a supramolecular fiber organization
Aspect: biological process
Evidence codes: IEA electronic annotation; ISO sequence orthology

Genes annotated directly (1):
- Thsd4 (thrombospondin type 1 domain containing 4): involved in, IEA; ISO
